Cell type: Neutrophil, Skeletal muscle
Species: Homo sapiens
Database: CellMarker 2.0
Cell Ontology: CL:0000775
Papers: High-Dimensional Single-Cell Cartography Reveals Novel Skeletal Muscle-Resident Cell Populations. Molecular cell 2019 (PMID 30922843)
Tissue: Skeletal muscle
Condition: normal

Marker genes (4):
- CD14 (CD14 molecule): experiment (PMID 30922843)
- ITGAM (integrin subunit alpha M): experiment (PMID 30922843)
- S100A8 (S100 calcium binding protein A8): experiment (PMID 30922843)
- S100A9 (S100 calcium binding protein A9): experiment (PMID 30922843)
